microRNA set: DAPK1-IT1
Species: Homo sapiens
Database: miEAA, NPInter mature

microRNAs (6):
- hsa-miR-199a-5p
- hsa-miR-25-3p
- hsa-miR-92a-1-5p
- hsa-miR-92b-3p
- hsa-miR-363-5p
- hsa-miR-367-3p
